mellitus
Homo sapiens, Harmonizome dataset GeneRIF Biological Term Annotations

Set type: biological term
Association: gene-biological term associations from literature-supported statements describing functions of genes
Measurement: association by literature curation

Genes (441):
ABCA1, ABCC8, ABCG1, ACACA, ACE, ACE2, ACP1, ADA, ADAMTS13, ADAMTS9, ADH1B, ADIPOQ, ADIPOR1, ADIPOR2, ADM, ADRA2A, ADRA2B, ADRB2, ADRB3, AGER, AGT, AGTR1, AHI1, AHSG, AKR1B1,
AKT1, AKT2, ALB, ALDH1A1, ALDH2, ALOX5AP, ALPK1, ALPL, ANGPT2, ANGPTL4, APLN, APOA1, APOA5, APOB, APOE, APP, AR, ARG1, ARHGEF11, ATF4, ATP2A2, ATP5F1B, AVP, B2M, BCHE,
BDNF, BGLAP, BMP7, BSCL2, BTC, BTN2A1, C1QTNF1, C1QTNF3, C5AR2, CAPN1, CAPN10, CAT, CCL2, CCL3, CCL5, CCN2, CCR2, CCR5, CD14, CD163, CD28, CD34, CD36, CD4, CDKAL1,
CDKN2A, CDKN2B, CETP, CHI3L1, CLEC16A, CLU, CNR1, COL18A1, CP, CPB2, CPT1A, CRP, CSF2, CST3, CTLA4, CXCL10, CXCL12, CXCL16, CXCL8, CYBA, CYP17A1, CYP27B1, CYP2A6, CYP2C19, CYP2C9,
CYP2D6, CYP3A4, DCAF17, DDAH1, DDIT3, DIO2, DLK1, DNAJC3, DPP4, EGF, EGFR, EIF2AK3, ELANE, ENHO, ENO2, ENPP1, EPHX1, ESAM, ESR1, EXT2, F2, F3, F5, F8, FABP2,
FABP4, FADS3, FAIM2, FASN, FFAR1, FGB, FGF19, FGF2, FGF21, FGF23, FLT1, FN3K, FOXO3, FOXP3, FST, FTL, FTO, FXN, G6PC1, G6PD, GAD2, GAL, GAP43, GATA4, GATA6,
GC, GCG, GCK, GGT1, GH1, GHRL, GHSR, GIPR, GLB1, GLO1, GLP1R, GLUL, GOT1, GOT2, GPD1, GPIHBP1, GPT, GPX1, GPX3, GSK3B, GSTM1, GSTP1, GSTT1, GYS1, GZMB,
H6PD, HAVCR1, HBA1, HDAC3, HEXB, HFE, HGF, HHEX, HIF1A, HINT1, HLA-B, HLA-DOA, HLA-DPB1, HLA-DQA1, HLA-DQB1, HLA-DRB1, HMGA1, HMGB1, HMOX1, HNF1A, HNF1B, HNF4A, HP, HPSE, HSD11B1,
HSD11B2, HSPA1A, HSPB1, HSPD1, IAPP, ICAM1, IDDM17, IFNL3, IGF1, IGF2, IGF2BP2, IGFBP3, IGFBP7, IL10, IL12A, IL12B, IL12RB2, IL13, IL18, IL1B, IL1RN, IL2RA, IL4, IL4R, IL6,
ILF3, IMPDH2, INS, INSR, IP6K1, IRAK1, IRS1, IRS2, ITGAL, ITGAM, ITGB2, ITLN1, KCNA3, KCNJ11, KCNQ1, KDR, KIF6, KIR2DL2, KIR2DS2, KLF11, LCAT, LCN2, LEP, LEPQTL1, LEPR,
LGMN, LIN28A, LIPC, LIPE, LMNA, LMX1A, LPA, LPL, LRP1, LTA, LTF, LY75, MAPT, MBL2, MCF2L2, MEG3, MEST, MGP, MICA, MIF, MIOX, MIR126, MIR130A, MIR143, MIR144,
MIR145, MIR155, MIR16-1, MIR222, MIR518D, MIRLET7A1, MMP1, MMP12, MMP14, MMP3, MMP9, MPO, MT-ND1, MT-TL1, MT1A, MTHFR, MTNR1A, MTNR1B, NAMPT, NAT2, NEUROD1, NOD1, NOS1AP, NOS3, NPPB,
NPY, NQO1, NUCB2, NUDT1, OLR1, P2RY12, PAOX, PAPPA, PAX4, PAX6, PBX1, PCBD1, PCK1, PCK2, PCSK9, PDCD1, PDE3B, PDX1, PIK3CA, PIK3R1, PITPNC1, PKLR, PLA2G2A, PLA2G4A, PLAGL1,
PLAT, PLTP, POLG, PON1, PPARA, PPARG, PPARGC1A, PPP1R12A, PRDX4, PRKAB2, PRKCB, PRTN3, PTF1A, PTGS2, PTPN1, PTPN22, PTPRN, PTPRS, RARRES2, RBP4, REG1A, REG1B, REG3A, REN, RETN,
RHD, RPS6KA6, RPS6KB1, RUNX3, RXRA, S100A12, S100A8, S100B, SELE, SELENOS, SELL, SERPINA1, SERPINA12, SERPINE1, SFRP5, SHBG, SHH, SIAE, SLC11A1, SLC19A2, SLC25A4, SLC29A3, SLC2A1, SLC2A2, SLC2A3,
SLC2A4, SLC30A8, SLC3A2, SLC40A1, SLC5A3, SLC9C1, SOCS1, SOCS3, SOD1, SOD2, SORCS1, SOST, SPARC, SPINK1, STAT4, STEAP4, SUMO4, TAP1, TCF7L2, TEK, TF, TFAP2B, TGFB1, TLL1, TLR2,
TLR4, TNF, TNFRSF11B, TNFRSF1A, TNFRSF1B, TNFSF10, TNFSF11, TNFSF12, TNNI3, TNNT2, TP53, TPM1, TPO, TRPC1, TRPM2, TRPM5, TRPM6, TRPM7, TTR, TWNK, TXN, TXNIP, UBE2E2, UCP1, UCP2,
UCP3, UGT2B15, UGT2B7, USP36, UTS2, UTS2B, UTS2R, VDR, VEGFA, VTN, VWF, WFS1, WNT5A, WNT5B, WRN, ZFP57
